Organism: Homo sapiens
Source: Enrichr library PhenGenI Association 2021
Set type: genes mapped to variants associated with a trait
Resource: https://www.ncbi.nlm.nih.gov/gap/phegeni

Genes (30):
BOD1, CWC22, EEF1B2P2, LARP4B, LY86, SCHLAP1, HABP2, CHCHD2P9, TWIST1, DIP2C-AS1, DCLK2, EFR3A, BTF3P7, SLC22A23, TLE4, ATP5MGP4, BTC, FERD3L, PIAS1, RPS15AP30, TCERG1L, RNU6-1, CPEB4, RPL21P55, ANO1,
LINC01164, LOC101927766, TMCO5A, PARM1, RPS15P8

Set: Rectal Neoplasms
